Organism: Homo sapiens
Source: Harmonizome dataset DISEASES Text-mining Gene-Disease Association Evidence Scores
Set type: disease
Association: gene-disease associations from automated text-mining of biomedical literature
Measurement: association by text-mining

Genes (246):
LTF CSN1S1 GH1 HP HPR SUMF2 TLR4 SELENOO FUT2 SELENOM LALBA TLR2 CXCL8 LYZ IL1B LBP CSN2 ALB TNF CYTH4 OR6C3 CACNA2D1 PGLYRP1 CXCR1 AOAH
C5AR1 TMEM154 MAST2 DENND2B LPO MPO SELL CSN3 CAT MARCHF8 C4BPA GPX5 GPX4 KDELR1 S100A12 GPX1 BTN1A1 SELENOK SGTB PIH2 CXCL3 PDHB SAA1 ITGAM OSTF1
RPL28 GPAM CFB FN1 STX1A CD4 APEH MMD KCNK2 CNKSR2 DGAT1 IL6 ZNF132 PLG ZNF582 STX2 NFYC CXCR2 ITIH4 SEMA5A SPG7 GUSB NKG7 C3 NAA15
CCL20 LDHAL6A CD79A LIPT1 CXCL1 TSPO ATP6V1C1 IRAK1BP1 MBL2 LDHA KCNJ14 SAMD11 SLPI MT1A UXT IGF1 KCTD5 MSRB3 UAP1 TST PGLYRP2 CTSB MIXL1 MYD88 YWHAZ
EIF2B2 SEBOX CHRFAM7A EPN1 S100A7 SLAMF7 ACKR5 GOT2 TLR6 SERPINH1 GOT1 AKR7A2 LDHB CP IL2 SLC7A1 TF ALPG ALPP ALPL BATF3 BASP1 SLC27A5 RARS2 GPX3
FCHSD2 MFGE8 NFIL3 CD82 IL1A DCT TICAM1 FAM13A HELT PTGS2 LY96 TLR1 GGT1 BCAP31 NFYB NANP FOSL2 MAFF RPS15 GYG1 CXCL2 ARSI DSPP PER2 MAPK13
LIPA HMGB3 VPS11 CCL2 IMMT TECR SDHA NR4A1 FPR1 PRL LHCGR NDUFA9 NFKBIZ SOD2 RTN1 FASN PGF A2M NRN1 GAPDH TGFB2 PRMT2 SRM ATP5F1B ITGAL
ARR3 MGAM S100A8 IL4I1 NOD2 CCL5 PNN ST8SIA2 ATP1A4 LIM2 TNFAIP6 INS TGM3 SLC2A6 ABCG2 ANTXR2 RELA CD2BP2 SORD PPARGC1A NOD1 HAP1 SERPINA3 MTRR PRKCG
GGCT IL22 TUBGCP4 TOLLIP TLR9 BPI MGST1 CCDC27 DEFA5 HSPD1 ACP3 CSF2 TMEM245 GATM HNRNPU IL17RC THRSP ADSL MIR27B LIF INF2 NXN MIR10A PLA2G2D GUK1
IL10 F11 MAP3K7 HMGA2 EPHA4 SELENOS FABP4 ICAM1 ACTA1 SLC9A6 SERPINA1 NECTIN2 PEG3 TRAF6 TLR5 ATF3 NPHS1 PDS5B MOGS TLR10 ZBTB48

Gene set: mastitis
